Organism: Homo sapiens
Source: miEAA, miRPathDB GO Biological process mature

microRNAs (2):
hsa-miR-138-5p, hsa-miR-6755-3p

microRNA set: regulation of ruffle assembly
